L-aspartate N-acetyltransferase activity
Homo sapiens, Gene Ontology annotations

Catalysis of the reaction: L-aspartate + acetyl-CoA = N-acetyl-L-aspartate + CoA + H+.

Identifier: GO:0017188
Synonyms: acetyl-CoA:L-aspartate N-acetyltransferase activity; aspartate N-acetyltransferase activity
Parent terms: is a L-amino-acid N-acetyltransferase activity
Aspect: molecular function
Evidence codes: IBA biological aspect of ancestor; IDA direct assay; IEA electronic annotation; IMP mutant phenotype; TAS traceable author statement

Genes annotated directly (1):
- ASPNAT (aspartate N-acetyltransferase): enables, IDA PMID:19524112; IMP PMID:19807691; IMP PMID:20385109; TAS; 2 more
